Organism: Mus musculus
Source: Gene Ontology annotations
Aspect: molecular function
Evidence codes: IBA biological aspect of ancestor; IEA electronic annotation; ISO sequence orthology; ISS sequence or structural similarity

Genes annotated directly (11):
- Gmfb (glia maturation factor, beta): enables, IEA; IBA
- Pick1 (protein interacting with C kinase 1): enables, ISS; ISO
- Gmfg (glia maturation factor, gamma): enables, IEA; IBA; ISO PMID:23727094
- Snx9 (sorting nexin 9): enables, IEA; ISO
- Dnai3 (dynein axonemal intermediate chain 3): enables, ISS; IEA; ISO
- Ap1ar (adaptor-related protein complex 1 associated regulatory protein): enables, ISO
- Avil (advillin): enables, ISS; IEA; ISO
- Cttn (cortactin): enables, ISO; IEA
- Iqgap2 (IQ motif containing GTPase activating protein 2): enables, IEA; ISO
- Whamm (WAS protein homolog associated with actin, golgi membranes and microtubules): enables, ISS; IBA; IEA; ISO
- Coro1b (coronin, actin binding protein 1B): enables, ISO; IEA

Genes annotated directly: enables, IBA (5):
- Wasf2 (WASP family, member 2)
- Nckipsd (NCK interacting protein with SH3 domain)
- Jmy (junction-mediating and regulatory protein)
- Wasf3 (WASP family, member 3)
- Wasf1 (WASP family, member 1)

GO term: Arp2/3 complex binding
Binding to an Arp2/3 complex, a protein complex that contains two actin-related proteins, Arp2 and Arp3, and five novel proteins (ARPC1-5).
Identifier: GO:0071933
Parent terms: is a protein-containing complex binding
